Organism: Mus musculus
Source: Gene Ontology annotations
Aspect: biological process
Evidence codes: IBA biological aspect of ancestor; IDA direct assay; IMP mutant phenotype; TAS traceable author statement

Genes annotated directly (4):
- Myh6 (myosin, heavy polypeptide 6, cardiac muscle, alpha): acts upstream of or within, IDA PMID:17379774
- Mir208a (microRNA 208a): acts upstream of or within, IDA PMID:19726871
- Ahr (aryl-hydrocarbon receptor): involved in, TAS PMID:14644620
- Dusp6 (dual specificity phosphatase 6): acts upstream of or within, IMP PMID:18753132 | involved in, IBA

Further genes annotated to more specific terms (92):
Gja1 Slc25a4 Mapk11 Zfpm2 Pim1 Mir1a-2 Apc Ppara Trip10 Dyrk1a Cdk1 Mapk1 Erbb4 Fgf20 Pi16 Bmp10 Mir133a-1 Tgfbr1 Prox1 Fgf2 Cav3 Fdps Mir1a-1 Ncam1 Notch1
Col14a1 Ccn4 Sav1 Zfp418 Ccnd2 Wt1 Rgs4 Ep300 Akap1 Akap6 Ddx39b Fgf9 Tgfbr3 Nog Tbx2 Hey2 Trp73 Kcnk2 Adrb1 Nr3c1 Pten Ctdp1 Gata4 Rgs2 Acacb
Hdac2 Pin1 Mef2c Yap1 Mapk14 Tbx20 Rbm10 Nrg1 Pin1rt1 Fgfr1 Gsk3a Pak1 Tbx5 Foxp1 G6pd2 Igf1 Ccnb1 Tgfbr2 Nkx2-5 Cited2 Tbx1 Hamp Cdk20 Tomm70a Gata6
Vgll4 Yy1 Rbp4 Parp2 G6pdx Bmpr1a Fgfr2 Mtor Jarid2 Wnt2 Edn1 Rbpj Gli1 Mir133a-2 Sirt1 Hamp2 Cxadr

GO term: regulation of heart growth
Any process that modulates the rate or extent of heart growth. Heart growth is the increase in size or mass of the heart.
Identifier: GO:0060420
Parent terms: is a regulation of organ growth; is a regulation of multicellular organismal development
Regulates: regulates heart growth
Child terms with annotated genes: regulation of cardiac muscle tissue growth (89); positive regulation of heart growth (52); negative regulation of heart growth (34)
